# B cell deficiency

Organism: Danio rerio
Source: Alliance of Genome Resources disease annotations
Evidence codes: IEA electronic annotation

A primary immunnodeficiency disease that is caused by a lack of infection-fighting antibody producing B cells (immunoglobulins) or B cells that are not functioning properly.

Associated genes (1):
- top2b (DNA topoisomerase II beta): implicated via orthology, IEA based on TOP2B (Hsa)

Further genes annotated to more specific terms (70):
ada, ada2b, aicda, arhgef1, arhgef2a, blnk, btk, cd28, cd40, cd40lg, cd79a, cd79b, cd81a, cd81b, dclre1c, dock8, hbl1, hbl2, hbl4, hyou1, ifng1, ifng1r, ighd, ighm, igl1c1,
igl1v11, ikbkg, ikzf1, il21, il21r.1, il21r.2, il4r.1, il6r, il6st, irf2bp2a, irf2bp2b, lrba, lrrc8aa, lrrc8ab, mbl2, mhc2d8.45b1, mhc2dab, mhc2dbb, mhc2dcb, mhc2dgb, ms4a17a.11, mvk, nfkb1, nfkb2, pecam1a,
pecam1b, pik3r1, prkcda, prkcdb, sec61a1a, sec61a1b, sel1l, sh3kbp1, slc39a7, spi1a, spi1b, stat3, stat6, tcf3a, tcf3b, tnfrsf11a, tyk2, unga, ungb, znf341

Identifier: DOID:2115
Synonyms: B cell (antibody) deficiencies; immunoglobulin heavy chain deficiency; immunoglobulin heavy chain deletion
Parent terms: is a primary immunodeficiency disease
Child terms with annotated genes: immunoglobulin alpha deficiency (6); immunodeficiency 62 (2); immunodeficiency 61 (1); agammaglobulinemia (50); hyperimmunoglobulin syndrome (15); selective immunoglobulin deficiency disease (23)
